Organism: Danio rerio
Source: Alliance of Genome Resources disease annotations
Evidence codes: IEA electronic annotation

Associated genes (17):
- il1fma (interleukin-1 family member A): implicated via orthology, IEA based on IL1RN (Hsa)
- ccl38.6 (chemokine (C-C motif) ligand 38, duplicate 6): marker via orthology, IEA based on CCL7 (Hsa), Ccl11 (Rno)
- ifng1 (interferon gamma 1): implicated via orthology, IEA based on Ifng (Rno)
- tncb (tenascin Cb): implicated via orthology, IEA based on TNC (Hsa)
- ccl35.1 (chemokine (C-C motif) ligand 35, duplicate 1): marker via orthology, IEA based on Ccl5 (Rno)
- lck (LCK proto-oncogene, Src family tyrosine kinase): implicated via orthology, IEA based on Lck (Rno)
- tlr9 (toll-like receptor 9): marker via orthology, IEA based on TLR9 (Hsa)
- tnca (tenascin Ca): implicated via orthology, IEA based on TNC (Hsa)
- il4r.1 (interleukin 4 receptor, tandem duplicate 1): implicated via orthology, IEA based on IL4R (Hsa)
- il10 (interleukin 10): marker via orthology, IEA based on IL10 (Hsa)
- ccl35.2 (chemokine (C-C motif) ligand 35, duplicate 2): marker via orthology, IEA based on Ccl11 (Rno), Ccl5 (Rno)
- il13 (interleukin 13): implicated via orthology, IEA based on IL13 (Hsa)
- tlr4ba (toll-like receptor 4b, duplicate a): marker via orthology, IEA based on TLR4 (Hsa)
- irf1b (interferon regulatory factor 1b): marker via orthology, IEA based on Irf1 (Rno)
- ccl38.1 (chemokine (C-C motif) ligand 38, duplicate 1): marker via orthology, IEA based on CCL7 (Hsa), Ccl11 (Rno)
- muc2.1 (mucin 2.1): marker via orthology, IEA based on MUC2 (Hsa)
- icam3 (intercellular adhesion molecule 3): marker via orthology, IEA based on ICAM1 (Hsa)

Disease: allergic conjunctivitis
A chronic conjunctivitis that is an inflammation of the conjunctiva involing red, itchy, and watery eyes a resulting from an exposure to an allergen or an irritant.
Identifier: DOID:11204
Synonyms: Allergic Conjunctivitides; Atopic Conjunctivitides; Atopic Conjunctivitis
Parent terms: is a chronic conjunctivitis; is a Immediate Hypersensitivity
